GO term: L-glutamine transmembrane transporter activity
Species: Pseudomonas aeruginosa PAO1
Database: Gene Ontology annotations
Description: Enables the transfer of L-glutamine from one side of a membrane to the other. L-glutamine is 2-amino-4-carbamoylbutanoic acid.
Identifier: GO:0015186
Parent terms: is a neutral L-amino acid transmembrane transporter activity; is a L-amino acid transmembrane transporter activity
Aspect: molecular function
Evidence codes: IBA biological aspect of ancestor

Genes annotated directly (1):
- PA5075 (ABC transporter permease): enables, IBA
